Organism: Homo sapiens
Source: KEA3, mentha library
Content: binding partners from mentha

Interacting proteins (54):
- YWHAE (tyrosine 3-monooxygenase/tryptophan 5-monooxygenase activation protein epsilon)
- PSMC3 (proteasome 26S subunit, ATPase 3)
- KRT31 (keratin 31)
- SMARCA4 (SWI/SNF related BAF chromatin remodeling complex subunit ATPase 4)
- CYFIP1 (cytoplasmic FMR1 interacting protein 1)
- KHDRBS3 (KH RNA binding domain containing, signal transduction associated 3)
- MAP4 (microtubule associated protein 4)
- ARHGEF2 (Rho/Rac guanine nucleotide exchange factor 2)
- HSPA4 (heat shock protein family A (Hsp70) member 4)
- TUBA1A (tubulin alpha 1a)
- USP9X (ubiquitin specific peptidase 9 X-linked)
- PARD6G (par-6 family cell polarity regulator gamma)
- MTCL2 (microtubule crosslinking factor 2)
- MAPT (microtubule associated protein tau)
- HGS (hepatocyte growth factor-regulated tyrosine kinase substrate)
- NEDD4 (NEDD4 E3 ubiquitin protein ligase)
- STK11 (serine/threonine kinase 11)
- CYFIP2 (cytoplasmic FMR1 interacting protein 2)
- TUBB (tubulin beta class I)
- MARK2 (microtubule affinity regulating kinase 2)
- RNF41 (ring finger protein 41)
- PPP2R1A (protein phosphatase 2 scaffold subunit Aalpha)
- RPIA (ribose 5-phosphate isomerase A)
- CDC42 (cell division cycle 42)
- YWHAH (tyrosine 3-monooxygenase/tryptophan 5-monooxygenase activation protein eta)
- DOCK7 (dedicator of cytokinesis 7)
- MTUS2 (microtubule associated scaffold protein 2)
- PRKAA1 (protein kinase AMP-activated catalytic subunit alpha 1)
- ODF2 (outer dense fiber of sperm tails 2)
- HNRNPK (heterogeneous nuclear ribonucleoprotein K)
- HPS6 (HPS6 biogenesis of lysosomal organelles complex 2 subunit 3)
- PNMA1 (PNMA family member 1)
- MYH10 (myosin heavy chain 10)
- PTBP1 (polypyrimidine tract binding protein 1)
- PRNP (prion protein (Kanno blood group))
- PRKCI (protein kinase C iota)
- TUBG1 (tubulin gamma 1)
- KCTD20 (potassium channel tetramerization domain containing 20)
- USP21 (ubiquitin specific peptidase 21)
- MYBBP1A (MYB binding protein 1a)
- RPTOR (regulatory associated protein of MTOR complex 1)
- MAP2 (microtubule associated protein 2)
- YWHAZ (tyrosine 3-monooxygenase/tryptophan 5-monooxygenase activation protein zeta)
- PNMA2 (PNMA family member 2)
- PPP2CB (protein phosphatase 2 catalytic subunit beta)
- MYO18A (myosin XVIIIA)
- PARD6A (par-6 family cell polarity regulator alpha)
- ACTA1 (actin alpha 1, skeletal muscle)
- MTCL1 (microtubule crosslinking factor 1)
- KRT40 (keratin 40)
- MANSC1 (MANSC domain containing 1)
- USP7 (ubiquitin specific peptidase 7)
- MYH9 (myosin heavy chain 9)
- NOTCH2NLA (notch 2 N-terminal like A)

Kinase: MARK4 (microtubule affinity regulating kinase 4)
